Compound: Ramatroban
Species: Homo sapiens
Database: DSigDB
Evidence: PubChem bioassay activity

Targets (3):
- KMT2A (lysine methyltransferase 2A): Potency 0.0103 uM
- MBNL1 (muscleblind like splicing regulator 1): Potency 0.0116 uM; Potency 0.0163 uM
- MEN1 (menin 1): Potency 0.0103 uM
